orexigenic neuropeptide QRFP receptor binding
Rattus norvegicus, Gene Ontology annotations

Binding to an orexigenic neuropeptide QRFP receptor.

Identifier: GO:0031854
Parent terms: is a neuropeptide receptor binding
Aspect: molecular function
Evidence codes: IBA biological aspect of ancestor; IEA electronic annotation; ISO sequence orthology; ISS sequence or structural similarity

Genes annotated directly (1):
- Qrfp (pyroglutamylated RFamide peptide): enables, IEA; ISS; IBA; ISO
